Organism: Macaca mulatta
Source: Gene Ontology annotations
Aspect: molecular function
Evidence codes: IEA electronic annotation

Genes annotated directly (1):
- NUDT1: enables, IEA

GO term: N6-methyl-(d)ATP hydrolase activity
Catalysis of the reaction N6-methyl-(d)ATP + H2O = N6-methyl-(d)AMP + diphosphate + H+.
Identifier: GO:0106431
Parent terms: is a hydrolase activity, acting on acid anhydrides, in phosphorus-containing anhydrides
